Organism: Macaca mulatta
Source: Gene Ontology annotations
Aspect: biological process
Evidence codes: IEA electronic annotation; ISS sequence or structural similarity

Genes annotated directly (4):
- GATA3 (GATA binding protein 3): involved in, IEA
- HPN (hepsin): involved in, ISS
- PAX8 (paired box 8): involved in, IEA
- SLCO1C1 (solute carrier organic anion transporter family member 1C1): involved in, IEA

GO term: positive regulation of thyroid hormone generation
Any process that activates or increases the frequency, rate or extent of thyroid hormone generation.
Identifier: GO:2000611
Parent terms: is a positive regulation of hormone metabolic process; is a regulation of thyroid hormone generation
Regulates: positively regulates thyroid hormone generation
